omega speckle
Drosophila melanogaster, Gene Ontology annotations

A nucleoplasmic speckle distributed in the interchromatin space of cells in close proximity to chromatin. Omega speckles are distinct from interchromatin granules and contain heterogeneous nuclear RNA-binding proteins (hnRNPs).

Identifier: GO:0035062
Parent terms: is a nuclear speck
Aspect: cellular component
Evidence codes: IDA direct assay

Genes annotated directly (5):
- lncRNA:Hsromega (Heat shock RNA omega): located in, IDA PMID:10984439
- HnRNP-K (Heterogeneous nuclear ribonucleoprotein K): located in, IDA PMID:10984439
- rump (rumpelstiltskin): located in, IDA PMID:10984439
- Hrb87F (Heterogeneous nuclear ribonucleoprotein at 87F): located in, IDA PMID:10984439
- sqd (squid): located in, IDA PMID:10984439
